Organism: Homo sapiens
Source: Rat Genome Database disease ontology annotations
Evidence codes: IAGP association of genotype and phenotype

Genes annotated directly (1):
- MICOS13 (mitochondrial contact site and cristae organizing system subunit 13): IAGP from ClinVar; IAGP from OMIM; IAGP from ClinVar PMID:25741868; 2 more

Disease: combined oxidative phosphorylation deficiency 37
A combined oxidative phosphorylation deficiency characterized by hypotonia, failure to thrive, liver disfunction, and neurodegeneration that has material basis in homozygous or compound heterozygous mutation in MICOS13 on chromosome 19p13.3.
Identifier: DOID:0111499
Synonyms: COXPD37; MICOS13-RELATED CONDITION; MITOCHONDRIAL HEPATO-ENCEPHALOPATHY
Parent terms: is a autosomal recessive disease; is a combined oxidative phosphorylation deficiency
